Organism: Mus musculus
Source: miEAA, GO Annotations indirect mature

microRNAs (15):
- mmu-miR-669f-3p
- mmu-miR-205-5p
- mmu-miR-709
- mmu-miR-344-3p
- mmu-miR-329-3p
- mmu-miR-1192
- mmu-miR-495-3p
- mmu-miR-466q
- mmu-miR-466f-3p
- mmu-miR-362-3p
- mmu-miR-467f
- mmu-miR-155-5p
- mmu-miR-466o-3p
- mmu-miR-466m-3p
- mmu-miR-669c-3p

microRNA set: superior temporal gyrus development (GO:0071109)
